Gene set: hsa-miR-602
Species: Homo sapiens
Database: Enrichr library TargetScan microRNA 2017
Set type: predicted targets of a microRNA
Resource: http://www.targetscan.org/

Genes (879):
AACS AARS2 ABI2 ACAP3 ACTR5 ADAM10 ADAM11 ADAMTS17 ADAMTS2 ADAP1 ADCK5 ADCY1 ADCY6 ADCY9 ADD1 ADGRA1 ADGRE5 ADGRG3 ADGRL1 ADI1 ADM2 AGO2 AGPAT3 AGT AHRR
AKAP13 ANAPC2 ANKH ANKRD13A ANKRD33B ANTXR1 AP1M1 AP3D1 APOL1 ARHGAP10 ARHGAP39 ARHGAP42 ARID1A ARID1B ARK2C ARK2N ARL3 ARL8A ARMC10 ARSA ASB1 ASB7 ASPH ASPM ASS1
ATG4B ATG7 ATG9A ATP2A1 ATP5MC2 ATP6V1C1 ATP9B ATRN ATXN7L3 AUH AUTS2 AXIN1 B3GALT6 B3GNT9 B4GALT5 BAHCC1 BCKDK BCL2L13 BDKRB2 BICRA BLTP3A BMERB1 BMP6 BRSK2 BSG
BTBD19 C10orf53 C14orf180 C1orf21 C1QTNF1 C1QTNF8 C20orf203 C22orf46P C4orf46 C5AR1 CACNA1B CACNA1C CACNG1 CACNG7 CADM3 CALM1 CALML6 CAPN1 CASKIN1 CAT CBFA2T3 CBX6 CCDC127 CCDC174 CCDC85C
CCDC92 CCN4 CCND1 CD101 CD2BP2 CD47 CD59 CDH24 CDK18 CDKN1A CDS1 CELF2 CELF5 CENPP CEP170B CEP41 CFAP251 CHCHD7 CHL1 CHRNA4 CHST11 CIBAR2 CISD2 CKAP2 CLCN7
CLDN15 CLDN19 CLIP2 CLUH CLYBL CNBP CNNM2 CNNM3 COG5 COL23A1 CORO1C COX18 COX19 CPPED1 CPTP CRABP1 CRACR2B CRAMP1 CREB3L2 CREBBP CRIP2 CRTC1 CSDC2 CSK CSNK1D
CTDSP1 CTIF CTNNBIP1 CTSH CUX1 CUX2 CXXC1 CYB561 CYB561D2 CYGB CYP24A1 CYP26B1 DAB2IP DAPK2 DCAF10 DCAF12 DCAF6 DCAKD DCLK2 DCP1A DCUN1D5 DDA1 DDX11 DGKQ DHX9
DIP2B DIP2C DIPK2B DISC1 DLG5 DNAJC3 DNAJC5G DNAL1 DNMT3B DOCK8-AS1 DOCK9 DPF2 DPP6 DTD1 DTWD2 DTX3 DUSP22 DUSP5 E2F2 EFNA5 EHMT2 ELAVL1 ELAVL3 ELFN2 ELP3
ENTR1 ENTREP1 EPB41L3 EPG5 ERAP1 ERC1 ERG ERGIC1 ETV5 EVC EXOC7 EYA3 EZH1 FAM13B FAM167A FAM171A1 FAM20B FAM219A FAM43B FAM53A FAM53B FAM86C1P FANCA FARP1 FBLIM1
FBXL17 FBXL18 FBXL20 FBXO31 FBXO32 FHL1 FIBP FIGNL2 FKBP4 FMNL3 FOXA3 FOXF1 FOXF2 FOXG1 FOXK1 FOXK2 FOXM1 FOXN4 FOXP3 FOXP4 FOXQ1 FXN FXYD7 FYTTD1 GALNT15
GATAD2B GATD1 GCLC GDAP2 GDI1 GFPT1 GHDC GINS4 GIPR GLG1 GLOD4 GLT1D1 GLUL GNG2 GORASP1 GPAT4 GPCPD1 GPHRA GPHRB GPR26 GPR55 GPR6 GPR85 GPRIN3 GRHL2
GRIP2 GRK3 GRM5 GSTM1 GSTM2 GSTM3 GSTM4 GYS1 H2AZ2 H6PD HABP4 HAND2 HBEGF HBQ1 HDAC4 HDLBP HELZ HERPUD2 HES7 HID1 HLA-C HNMT HOOK3 HOXA1 HOXB8
HPS1 HPS3 HPS4 HSF1 HTT ICA1L ICE1 IGDCC4 IGF2 IGF2BP1 IL13RA1 IL17C IL21R IL6R IMMP1L ING1 INMT INTS15 IP6K2 IQSEC1 IQSEC3 IRF4 IRS1 IRX2-DT IRX3
ISLR2 ITSN1 JADE1 JAK3 JPH2 JRK JUND KCMF1 KCNAB1 KCNE1 KCNH1 KCNIP3 KCNJ12 KCNJ14 KCNK15 KCNK3 KCNQ3 KCTD11 KDM4C KDM7A KIAA0513 KIF13B KIF16B KIF22 KIRREL3
KLF5 KLHL2 KLHL24 KLK15 KMT2D KMT5B KREMEN1 KRT14 KRTAP10-1 KRTAP10-4 KSR1 KSR2 LAMC1 LAMC3 LAMP2 LCOR LDLR LDLRAD3 LDLRAD4 LEMD2 LGALS8 LGR6 LIN54 LINC00598 LINC02872
LMNB2 LMTK1 LONRF2 LPCAT1 LPIN2 LRATD1 LRATD2 LRCH4 LRPAP1 LRRC27 LRRC8B LTO1 LZTR1 LZTS2 MAFG MAFK MAL MAP3K7 MAP3K9 MAP4 MAP6 MAPK11 MAPK8IP1 MAPK8IP3 MAX
MBP MBTD1 MCAM MCF2L2 MCPH1 MCTP2 MDGA1 MECP2 MED15 MED22 METTL8 MGAT4A MGRN1 MICAL3 MICU1 MID1 MIDN MKI67 MKNK1 MLC1 MLLT1 MMP16 MORN1 MOSMO MPI
MPPED1 MPPED2 MROH5 MRPL34 MRPS33 MSI2 MSR1 MTF2 MTSS2 MTURN MTUS2 MYCL MYO16 MYO18A MYO9B MYPOP MYT1 NAA38 NAA40 NABP2 NACC2 NCAM1 NCCRP1 NCK2 NCLN
NCS1 NDUFA11 NDUFS3 NEDD4L NELL1 NFE2L1 NFIA NFKB1 NGFR NGRN NIPSNAP2 NKX2-3 NLE1 NME9 NOG NOTCH1 NOTCH3 NPAS2 NPTX1 NPTXR NR3C2 NR5A2 NRCAM NSD2 NSD3
NSMF NT5C2 NT5DC1 NTRK2 NTSR1 NUDT9 NUP50 NUP62 OGFOD3 OLIG2 OPRM1 ORAI2 ORMDL1 ORMDL3 OSBPL5 OTUD7A P2RY8 P4HB PARD3 PARD3B PCDH1 PCDHA9 PCDHGA1 PCDHGA10 PCDHGA11
PCDHGA12 PCDHGA2 PCDHGA3 PCDHGA4 PCDHGA5 PCDHGA6 PCDHGA7 PCDHGA8 PCDHGA9 PCDHGB1 PCDHGB2 PCDHGB3 PCDHGB4 PCDHGB5 PCDHGB6 PCDHGB7 PCDHGC3 PCDHGC4 PCDHGC5 PCGF3 PCGF5 PCSK5 PDE4B PDIA2 PDK4
PDPK1 PDXK PDZD4 PEX14 PFKFB4 PFN1 PGAM5 PGCKA1 PGD PHETA1 PHETA2 PHF12 PHF13 PHF2 PHF21A PIGH PIGQ PIN1 PIP4K2A PITPNM2 PITPNM3 PLA2G2D PLCXD1 PLEKHG3 PLEKHG4B
PLPPR2 PMM2 POLDIP3 POLR2D POLR3H POMT2 POU4F2 PPFIA3 PPP1CC PPP1R12C PRAMEF1 PRAMEF13 PRAMEF14 PRDM12 PRDM15 PRDM9 PRDX3 PRKACB PRMT2 PROM2 PRPF19 PRR3 PRR30 PRRC2B PRRG2
PRSS56 PSAP PSG8 PSMG3 PTGES PTGIS PTPA PTPN1 PTPRS PWWP2A PXDN PYCR1 QDPR QPCT QSOX2 R3HDM4 RAB11FIP4 RAB15 RAB3B RAB3GAP1 RABGAP1 RABL2A RAC2 RAI1 RAPGEF1
RASD2 RASGRP2 RASL10B RAX RBAK RBFA RBM15B RBM19 RBM22 RBM28 RBM43 RBSN RCAN2 RER1 RFLNA RGL1 RGS5 RGS9BP RHBDD1 RHOB RHPN1 RLIM RMDN1 RMND5A RNF128
RNF152 RNF182 RNF207 RNF216 RNF220 RNF24 RNF4 RNPC3 RPL22 RPL28 RPP25 RPS6KA4 RRAGD RREB1 RS1 RTN4 RUNX1T1 S100B S1PR1 S1PR2 SAMD12 SAP130 SAP30BP SART1 SCAF1
SCAMP4 SCAND1 SCN2B SCN9A SDAD1 SDC1 SDK2 SEMA4B SEMG1 SENP6 SERPINH1 SETD1B SGTA SH2D1A SH3BP5L SH3GL1 SH3KBP1 SH3PXD2B SH3RF2 SHC3 SHQ1 SIAH2 SIN3A SIRPA SLC12A5
SLC12A7 SLC16A14 SLC22A23 SLC22A31 SLC25A1 SLC25A14 SLC25A20 SLC26A2 SLC26A5 SLC28A3 SLC29A4 SLC35E2A SLC35E2B SLC45A4 SLC5A1 SLC66A2 SLC6A11 SLC6A19 SLC6A2 SLC6A3 SLC7A2 SLC7A6 SLC9A8 SLFN11 SLFN13
SLITRK4 SMCR8 SMG6 SMOC1 SNAP25 SNX20 SNX30 SNX8 SOCS4 SORCS2 SORL1 SORT1 SOX12 SOX4 SPECC1L SPIRE1 SPN SPON2 SPPL2B SPRED1 SPRED2 SPRY4 SPRYD7 SREBF1 SREK1IP1
SRGAP2 SRR SSR3 SSTR5 STARD3 STAT1 STC2 STIMATE STK10 STK11 STUM STX1A SUGP1 SULT4A1 SV2A SYAP1 SYNRG SYT2 SYT6 TACR1 TAFA5 TAGLN TAL1 TAOK3 TBL1XR1
TCF12 TCF3 TCF7L2 TENM4 TESK1 TFAP2C TGFA TGIF2 THTPA TIAM1 TIMP3 TLE4 TLL1 TLN2 TM9SF3 TMCC3 TMEM119 TMEM132B TMEM132E TMEM161A TMEM181 TMEM184A TMEM185B TMEM198 TMEM209
TMEM222 TMEM229A TMEM229B TMEM260 TMEM33 TMEM37 TMEM65 TMEM94 TMPPE TMPRSS3 TNFRSF21 TNN TNPO2 TNRC6B TNS1 TOB2 TOLLIP TOM1L2 TOX2 TP53BP2 TP53I11 TP53INP2 TPSD1 TRAF3 TRAFD1
TRARG1 TRIB1 TRIM39 TRIM46 TRIOBP TSC22D4 TSPAN18 TSPAN3 TTPAL TUBE1 TULP3 TXNRD2 UBAC1 UBXN6 UBXN7 UCK1 UCK2 UCMA UNC119B URGCP USP12 USP20 USP24 USP36 USP42
USP7 VAPA VAV3 VMA21 VPS13D WAC WASF3 WBP1L WDPCP WIPI1 WNT7A WSCD2 WWP2 XKRY XKRYP7 XPO7 XYLB XYLT1 YAF2 YIF1B ZBTB10 ZBTB46 ZBTB7C ZDHHC3 ZDHHC8
ZFAND5 ZFP1 ZFP3 ZFP41 ZMIZ1 ZNF10 ZNF275 ZNF33B ZNF341 ZNF35 ZNF395 ZNF396 ZNF428 ZNF488 ZNF500 ZNF512B ZNF578 ZNF584 ZNF618 ZNF623 ZNF626 ZNF714 ZNF746 ZNF771 ZNF780A
ZNF785 ZNF81 ZSCAN29 ZXDC
